nucleotide-excision repair complex
Candidozyma auris, Gene Ontology annotations

Any complex formed of proteins that act in nucleotide-excision repair.

Identifier: GO:0000109
Parent terms: is a nuclear protein-containing complex
Child terms with annotated genes: Ddb1-Ckn1 complex (1)
Aspect: cellular component
Evidence codes: IEA electronic annotation

Genes annotated directly (2):
- B9J08_000162: part of, IEA
- B9J08_003272: part of, IEA

Further genes annotated to more specific terms (1):
- B9J08_005058
